Organism: Homo sapiens
Source: Probes & Drugs

Targets (5):
- KCNH2 (potassium voltage-gated channel subfamily H member 2): biochemical pActivity 4.56
- KIT (KIT proto-oncogene, receptor tyrosine kinase): biochemical pActivity 6.22
- PDGFRA (platelet derived growth factor receptor alpha): biochemical pActivity 6.82
- RET (ret proto-oncogene): biochemical pActivity 7.18
- KDR (kinase insert domain receptor): biochemical pActivity 8.1; cellular pActivity 9.05

Compound: PD129428
